# bacterial-type flagellum basal body, rod

Organism: Pseudomonas aeruginosa PAO1
Source: Gene Ontology annotations
Aspect: cellular component
Evidence codes: IEA electronic annotation

The central portion of the bacterial-type flagellar basal body, which spans the periplasm and threads through the rings.

Genes annotated directly (3):
- flgB (flagellar basal-body rod protein FlgB): located in, IEA
- flgF (flagellar basal body rod protein FlgF): located in, IEA
- flgC (flagellar basal body rod protein FlgC): located in, IEA

Further genes annotated to more specific terms (3):
- flgG (flagellar basal body rod protein FlgG)
- flgH (flagellar basal body L-ring protein)
- flgI (flagellar basal body P-ring protein)

Identifier: GO:0030694
Synonyms: flagellar basal body, rod; flagellin-based flagellum basal body, rod
Parent terms: is a cellular anatomical structure; part of bacterial-type flagellum basal body
Child terms with annotated genes: bacterial-type flagellum basal body, distal rod (3)
